microtubule depolymerization
Caenorhabditis elegans, Gene Ontology annotations

The removal of tubulin heterodimers from one or both ends of a microtubule.

Identifier: GO:0007019
Synonyms: microtubule disassembly; microtubule shortening
Parent terms: is a microtubule polymerization or depolymerization; is a protein depolymerization; is a supramolecular fiber organization
Child terms with annotated genes: cytoplasmic microtubule depolymerization (1)
Aspect: biological process
Evidence codes: IBA biological aspect of ancestor; IDA direct assay; IMP mutant phenotype

Genes annotated directly (7):
- efa-6 (Exchange factor for Arf-6): involved in, IMP PMID:21076413
- F47G4.4 (WD_REPEATS_REGION domain-containing protein): involved in, IDA PMID:10809666; IBA
- F47G4.5 (Katanin_con80 domain-containing protein): involved in, IDA PMID:10809666; IBA
- klp-7 (Kinesin-like protein): involved in, IMP PMID:17218259
- mei-1 (Meiotic spindle formation protein mei-1): involved in, IDA PMID:10809666
- mei-2 (Meiotic spindle formation protein 2): involved in, IDA PMID:10809666
- spas-1 (Spastin homolog): involved in, IDA PMID:17531954
